microRNA set: ERO1B
Species: Homo sapiens
Database: miEAA, miRTarBase mature

microRNAs (9):
- hsa-miR-106b-3p
- hsa-miR-1185-1-3p
- hsa-miR-1185-2-3p
- hsa-miR-335-5p
- hsa-miR-33a-5p
- hsa-miR-376a-3p
- hsa-miR-376c-3p
- hsa-miR-432-5p
- hsa-miR-877-3p
